detection of oxidative stress
Rattus norvegicus, Gene Ontology annotations

The series of events in which a stimulus indicating oxidative stress is received and converted into a molecular signal.

Identifier: GO:0070994
Parent terms: is a response to oxidative stress
Aspect: biological process
Evidence codes: ISO sequence orthology

Genes annotated directly (1):
- Park7 (Parkinsonism associated deglycase): involved in, ISO
